# Neurog3 (neurogenin 3)

Organism: Mus musculus
Source: RegNetwork

Targets (14):
- Gcg (glucagon)
- Gdnf (glial cell line derived neurotrophic factor)
- Hes1 (hes family bHLH transcription factor 1)
- Hgf (hepatocyte growth factor)
- Insm1 (insulinoma-associated 1)
- Isl1 (ISL1 transcription factor, LIM/homeodomain)
- Neurod1 (neurogenic differentiation 1)
- Nkx2-2 (NK2 homeobox 2)
- Pax4 (paired box 4)
- Pax6 (paired box 6)
- Ppy (pancreatic polypeptide)
- Sox3 (SRY (sex determining region Y)-box 3)
- Sox9 (SRY (sex determining region Y)-box 9)
- Stat3 (signal transducer and activator of transcription 3)
